Organism: Danio rerio
Source: Alliance of Genome Resources disease annotations
Evidence codes: IEA electronic annotation

Associated genes (1):
- dnm1l (dynamin 1L): implicated via orthology, IEA based on DNM1L (Hsa)

Disease: optic atrophy 5
An optic atrophy characterized by degeneration of retinal ganglion cells resulting in slowly progressive visual loss with variable onset from the first to third decades that has material basis in heterozygous of mutation in DNM1L on chromosome 12p11.21.
Identifier: DOID:0111438
Synonyms: OPA5
Parent terms: is a autosomal dominant disease; is a Hereditary Optic Atrophies
